GO term: homoisocitrate dehydrogenase activity
Species: Candida albicans SC5314
Database: Gene Ontology annotations
Description: Catalysis of the reaction: NAD+ + 3-carboxy-2-hydroxyadipate = NADH + H+ + CO2 + 2-keto-adipate.
Identifier: GO:0047046
Synonyms: 3-carboxy-2-hydroxyadipate dehydrogenase activity
Parent terms: is a oxidoreductase activity, acting on the CH-OH group of donors, NAD or NADP as acceptor
Aspect: molecular function
Evidence codes: IBA biological aspect of ancestor; IDA direct assay

Genes annotated directly (1):
- LYS12 (homoisocitrate dehydrogenase): enables, IDA PMID:23107040; IBA
